Organism: Homo sapiens
Source: miEAA, NPInter mature

microRNAs (70):
hsa-miR-613 hsa-miR-23a-3p hsa-miR-23c hsa-miR-30d-3p hsa-miR-3666 hsa-miR-5590-3p hsa-miR-506-3p hsa-miR-365b-3p hsa-miR-379-3p hsa-miR-590-3p hsa-miR-668-3p hsa-miR-324-3p hsa-miR-217-5p hsa-miR-409-5p hsa-miR-223-3p hsa-miR-20b-3p hsa-miR-670-5p hsa-miR-877-3p hsa-miR-495-3p hsa-miR-519d-3p hsa-miR-142-3p hsa-miR-4295 hsa-miR-543 hsa-miR-370-3p hsa-miR-5688
hsa-miR-7-2-3p hsa-miR-491-3p hsa-miR-501-3p hsa-miR-382-5p hsa-miR-30e-3p hsa-miR-323a-3p hsa-miR-301b-3p hsa-miR-224-5p hsa-miR-6835-3p hsa-miR-200c-3p hsa-miR-377-3p hsa-miR-526b-3p hsa-miR-361-3p hsa-miR-106b-3p hsa-miR-502-5p hsa-miR-93-3p hsa-miR-365a-3p hsa-miR-218-1-3p hsa-miR-221-3p hsa-miR-130a-3p hsa-miR-299-3p hsa-miR-485-3p hsa-miR-1298-5p hsa-miR-23b-3p hsa-miR-335-3p
hsa-miR-6884-5p hsa-miR-21-3p hsa-miR-532-3p hsa-miR-186-3p hsa-miR-410-3p hsa-miR-340-5p hsa-miR-106a-3p hsa-miR-9-5p hsa-miR-19b-1-5p hsa-miR-136-3p hsa-miR-488-3p hsa-miR-130b-3p hsa-miR-490-3p hsa-miR-301a-3p hsa-miR-371a-3p hsa-miR-454-3p hsa-miR-4644 hsa-miR-425-5p hsa-miR-30b-3p hsa-miR-129-5p

microRNA set: PATL2
